TADALAFIL
Homo sapiens, Probes & Drugs

Targets (18):
- ACHE (acetylcholinesterase (Yt blood group)): biochemical pActivity 4.58
- KCNH2 (potassium voltage-gated channel subfamily H member 2): biochemical pActivity 4.0; cellular pActivity 4.05
- MAPK1 (mitogen-activated protein kinase 1): biochemical pActivity 5.4
- NR1I2 (nuclear receptor subfamily 1 group I member 2): biochemical pActivity 5.99
- NR2E1 (nuclear receptor subfamily 2 group E member 1): cellular pActivity 5.3
- PDE11A (phosphodiesterase 11A): inhibitor; biochemical pActivity 6.52; cellular pActivity 7.6
- PDE4A (phosphodiesterase 4A): biochemical pActivity 5.04
- PDE4B (phosphodiesterase 4B): biochemical pActivity 5.04
- PDE4C (phosphodiesterase 4C): biochemical pActivity 5.04
- PDE4D (phosphodiesterase 4D): biochemical pActivity 5.04
- PDE5A (phosphodiesterase 5A): inhibitor; biochemical pActivity 8.52; cellular pActivity 8.48; drug target
- PDE6A (phosphodiesterase 6A): biochemical pActivity 5.7
- PDE6B (phosphodiesterase 6B): biochemical pActivity 5.7
- PDE6C (phosphodiesterase 6C): biochemical pActivity 5.7
- PDE6D (phosphodiesterase 6D): biochemical pActivity 5.7
- PDE6G (phosphodiesterase 6G): biochemical pActivity 5.7
- PDE6H (phosphodiesterase 6H): biochemical pActivity 5.7
- SLC6A4 (solute carrier family 6 member 4): biochemical pActivity 4.46
